# QUESTIOMYCIN B

Organism: Homo sapiens
Source: DGIdb

Targets (5):
- AHR (aryl hydrocarbon receptor): DTC
- AR (androgen receptor): DTC
- CXCL8 (C-X-C motif chemokine ligand 8): DTC
- IDH1 (isocitrate dehydrogenase (NADP(+)) 1): DTC
- NFE2L2 (NFE2 like bZIP transcription factor 2): DTC
